Organism: Xenopus laevis
Source: Alliance of Genome Resources disease annotations
Evidence codes: IEA electronic annotation

Associated genes (2):
- ano3.L (anoctamin 3 L homeolog): implicated via orthology, IEA based on ANO3 (Hsa)
- ano3.S (anoctamin 3 S homeolog): implicated via orthology, IEA based on ANO3 (Hsa)

Disease: dystonia 24
A focal dystonia that is characterized by focal dystonia affecting the neck, laryngeal muscles, and muscles of the upper limbs, and has material basis in autosomal dominant inheritance of heterozygous mutation in the anoctamin 3 (ANO3) gene on chromosome 11p14.
Identifier: DOID:0090052
Synonyms: ANO3-RELATED DISORDER; DYT24
Parent terms: is a autosomal dominant disease; is a focal dystonia
